# ZNF493 (zinc finger protein 493)

Organism: Homo sapiens
Source: ChEA3 tissue library, circulatory
Content: genes co-expressed with the factor in samples of this tissue

Co-expressed genes (300):
MDM4, ZNF891, PIAS2, GPLD1, RP11-307A17.2, TNRC6B, TOGARAM2, MCF2L2, ARIH1, ZNF273, SUZ12P1, ZNF660, RC3H1, PGBD4, KIR3DX1, SAG, DMAC2L, HLA-DQA1, NPFFR1, ZNF383, CA5B, ZNF382, TRMT9B, LRRC74B, ZNF566,
CTCFL, CA5A, FBXL20, ZNF568, METTL21A, FAM221A, ASPA, OPRD1, ASB3, ZBTB20, CATSPER2, CYP3A5, ZNF665, ZNF674, ZNF527, RP11-111M22.2, SLC35E3, FAM227A, PTBP2, ATXN3, ADGRF1, RSKR, NANOG, SEPTIN14, ZNF345,
CSMD3, PDE6A, ADCY2, RP11-10O17.1, CARF, FOXL2NB, ZNF224, GTF2IRD2, GIPR, TRIM13, ZNF611, SCAND2P, ZNF713, ZNF546, EML6, ZNF826P, WDR31, PRDM7, ZNF540, SLC24A4, C5AR2, CTC-281F24.3, CROCCP3, ETNK1, GDAP2,
ATP1B2, RUFY2, SEC14L6, SCIN, MMS22L, ZBP1, RO60, C12orf60, SLC14A2, ZNF506, ANKS4B, SFXN2, FRRS1L, ZNF37BP, ZNF431, CTD-2311M21.2, MRPL42, NCOA1, FBXO48, C15orf40, GPR83, SLC27A5, RPS6KA5, EXOSC6, GLB1L3,
TTC39B, TMEM236, KRABD5, AP4S1, PTCHD1, KLHL33, HACE1, GANC, ZNF844, CEP43, CCDC30, SLC4A5, CFAP97D1, LCLAT1, STXBP4, ZNF8, PLXDC1, ABHD18, KIF6, GPM6B, AMY2B, ZNF780A, KCNA7, TCEANC, ZNF385D,
ALG10B, INO80D, HYKK, ACSF3, SH2D3A, KCNV1, ZNF556, HYCC2, ZKSCAN3, WFDC1, ZNF529, SEC14L5, ZBTB25, RGMA, NAPG, ZNF101, WNT2B, ZFAND4, ARL17B, RNASEH2B, ZNF234, C3orf70, SDK2, ZNF652, SLC35A3,
SAR1B, ESR2, RREB1, PCDHGA8, AGO3, IYD, TFAP4, SLC30A2, GSTO2, CYP4F8, THAP5, INPP5B, PATL2, DENND2C, ZNF662, CNTNAP2, CHRNA7, MAS1, HSPBAP1, ABRAXAS1, EFCAB6, C16orf54, FBXO24, EPS15, SRGAP3,
TMEM33, ZNF780B, CHST12, TCEANC2, ZDHHC15, DNAL1, CNOT2, RP11-386I23.1, RHD, DPY19L1P1, EIF4E3, ZNF200, THAP6, PDE1B, RBM12B, PPM1K, TMEM116, METTL8, RPP14, ERBB3, SRGAP1, ZNF788P, VASH2, TRIM38, ZBTB8B,
SLC30A4, TAS2R30, MGAT4C, ZNF667, ZFP82, ZNF677, PLEKHA5, SSTR2, ZNF793, LYRM7, UBE3D, L3MBTL4, GARNL3, KATNAL2, SMYD4, FZD3, CAMK1D, MTHFD2L, CFAP68, TTYH1, DR1, TRIM72, TMEM168, SPN, KLHDC1,
TRIM73, SNX27, SCAI, ILDR2, CDKL5, C4BPB, GABPB2, MYO18A, RFTN2, RP11-226E21.4, RP5-1198O20.5, RP11-231P20.2, PAPOLG, ZNF440, FOXP2, GPR155, CYB5R5, LCN15, ZNF562, ACSBG1, RIC3, PTEN, ZNF708, TSPAN19, GREB1,
MAP3K13, OMG, AC007040.11, ZNF829, TLK1, CHDH, RP11-455G16.1, CYP1A2, NCAM1, RP11-762H8.2, MUC20, ACVR2B, TMC4, NUGGC, SYT15, TCF23, CHRM5, CD38, ANXA13, GPR85, CTD-2026D20.3, SSBP2, FOXN2, STARD9, TMEM106B,
SLC25A16, ZNF385C, ZNF91, ANKRD20A19P, UQCRHL, ZNF587, ALG14, TMEM266, AC000367.1, ETFBKMT, ZNF626, N4BP2L2, ZNF347, ZNF774, KLRD1, HELB, NOVA1, ADRB1, NAPB, FBXO27, CDKL1, TIMM23B, NUBPL, ZNF250, DLEU1
